Organism: Mus musculus
Source: Alliance of Genome Resources curated wild-type expression (part 3 of 7)
Aspect: anatomical structure

Genes expressed here, continued:
- Sema4c: (TS27, RNA in situ) PMID:7656991; (TS24, RNA in situ) PMID:7656991
- Tmpo (thymopoietin): (TS22, RNA in situ) PMID:14681479
- Ntn3: (TS20, RNA in situ) PMID:10366627; (TS23, RNA in situ) PMID:21673655
- Adsl: (TS28, RNA in situ) PMID:16602821
- Pnkd: (TS28, RNA in situ) PMID:16602821
- Rab24: (TS28, knock-in reporter) PMID:24194600
- Epb41l3: (TS28, RNA in situ) PMID:16602821
- Mrpl40: (TS28, RT-PCR) PMID:14614146
- Pcdh9: (TS22, RNA in situ) PMID:14681479; (TS28, knock-in reporter) PMID:24194600
- Ca8: (TS22, RNA in situ) PMID:14681479; (TS23, RNA in situ) PMID:21267068; 1 more
- Bace2: (TS28, RNA in situ) PMID:11032903
- Htr2b: (TS28, RNA in situ) PMID:16602821
- Ca4: (TS22, RNA in situ) PMID:14681479
- Paqr7: (TS28, knock-in reporter) PMID:24194600
- Pcp4: (TS27, RNA in situ) PMID:12609609; (TS28, RNA in situ) PMID:15053978; 4 more
- Socs2: (TS22, RNA in situ) PMID:10867663; (TS25, RNA in situ) PMID:10867663; 1 more
- Id2: (TS21, RNA in situ) PMID:15618518; (TS27, RNA in situ) PMID:15618518
- Pkd2: (TS28, RNA in situ) PMID:16602821
- Ntrk3: (TS22, RNA in situ) PMID:14681479; (TS26, RNA in situ) PMID:28558017; 3 more
- Fzd6: (TS22, RNA in situ) PMID:14681479; (TS28, knock-in reporter); 1 more
- Sst: (TS22, RNA in situ) PMID:17953485; (TS22, RNA in situ) PMID:14681479
- Hs3st2: (TS22, RNA in situ) PMID:14681479
- Kdm5b: (TS21, RNA in situ) PMID:15618518
- Fmr1: (TS28, RNA in situ) PMID:16602821; (TS28, northern) PMID:19362146; 1 more
- Cbs: (TS28, immunohistochemistry) PMID:12588964
- Eif2b5: (TS28, RNA in situ) PMID:16602821
- Tnni3: (TS22, RNA in situ) PMID:14681479
- Nkd1: (TS28, RNA in situ) PMID:16602821; (TS23, RNA in situ) PMID:21267068
- Pcdh11x: (TS26, RNA in situ) PMID:28558017
- Dner: (TS26, RNA in situ) PMID:28558017
- Gja4: (TS28, RNA in situ) PMID:16602821
- H2-T24: (TS28, RT-PCR) PMID:18416856
- Cttnbp2: (TS23, RNA in situ) PMID:21267068
- C1ql1: (TS28, RT-PCR) PMID:20525073
- Prim1: (TS22, RNA in situ) PMID:14681479
- Comt: (TS22, RNA in situ) PMID:14681479; (TS28, immunohistochemistry) PMID:14614146; 2 more
- Ctnna1 (catenin alpha 1): (TS22, RNA in situ) PMID:14681479
- Pbx3: (TS21, RNA in situ) PMID:15618518; (TS21, RNA in situ) PMID:16434237; 3 more
- Rbm4: (TS22, RNA in situ) PMID:14681479; (TS27, RNA in situ) PMID:16033648
- Phactr2: (TS28, RNA in situ) PMID:22766235; (TS27, RNA in situ) PMID:22766235
- Pak1: (TS25, immunohistochemistry) PMID:12950086; (TS22, RNA in situ) PMID:14681479; 2 more
- Cacng8 (calcium channel, voltage-dependent, gamma subunit 8): (TS28, RNA in situ) PMID:16602821
- Cdh18: (TS23, RNA in situ) PMID:21862448; (TS28, RNA in situ) PMID:16602821; 1 more
- Zcchc4: (TS27, RNA in situ) PMID:16033648
- Nrp1: (TS28, RNA in situ) PMID:16602821; (TS20, RNA in situ) PMID:18617019
- Dmbx1: (TS21, RNA in situ) PMID:15618518; (TS28, RNA in situ) PMID:16602821
- Nf2: (TS22, RNA in situ) PMID:14681479
- Jun: (TS22, RNA in situ) PMID:14681479
- Ntng1: (TS22, RNA in situ) PMID:30635555; (TS24, immunohistochemistry) PMID:11804778
- G3bp2: (TS27, RNA in situ) PMID:16033648
- Adhfe1: (TS22, RNA in situ) PMID:14681479
- Alk: (TS28, RNA in situ) PMID:16602821
- Tmlhe: (TS20, RNA in situ) PMID:17408883
- Dusp1: (TS28, RNA in situ) PMID:16602821; (TS22, RNA in situ) PMID:14681479
- Pde4a (phosphodiesterase 4A, cAMP specific): (TS22, RNA in situ) PMID:14681479
- Adamts4: (TS28, knock-in reporter)
- Slc35f1: (TS23, RNA in situ) PMID:21267068
- Mfsd11: (TS28, RT-PCR) PMID:27272503
- Zfp358: (TS21, RNA in situ) PMID:15618518
- Snw1: (TS22, RNA in situ) PMID:14681479
- Dmrta2: (TS22, RNA in situ) PMID:22923088
- Fus: (TS27, RNA in situ) PMID:16033648; (TS21, RNA in situ) PMID:15618518
- Snrpe: (TS28, RNA in situ) PMID:16602821
- Supt6: (TS27, RNA in situ) PMID:16033648
- Atic: (TS22, RNA in situ) PMID:14681479; (TS28, RNA in situ) PMID:16602821
- Ccnt1: (TS28, RNA in situ) PMID:16602821
- Chaf1b: (TS22, RNA in situ) PMID:14681479
- Tgfa: (TS28, immunohistochemistry) PMID:15652357
- Macf1: (TS28, RNA in situ) PMID:16602821; (TS21, RNA in situ) PMID:15618518; 1 more
- Rexo4: (TS28, knock-in reporter) PMID:24194600
- Tgs1: (TS27, RNA in situ) PMID:16033648
- Mrps16: (TS28, RNA in situ) PMID:16602821
- Gpr6: (TS28, knock-in reporter); (TS28, RNA in situ) PMID:16602821
- Acvr1b: (TS28, RNA in situ) PMID:16602821; (TS20, RNA in situ) PMID:7577669
- Cyb5r3: (TS28, knock-in reporter) PMID:24194600
- Syn3: (TS28, knock-in reporter) PMID:24194600
- Sf3b4: (TS27, RNA in situ) PMID:16033648
- Sema5a: (TS28, RNA in situ) PMID:16602821; (TS23, RNA in situ) PMID:21192082; 3 more
- Ywhae: (TS22, RNA in situ) PMID:14681479
- Fzd7 (frizzled class receptor 7): (TS22, RNA in situ) PMID:14681479; (TS20, RNA in situ) PMID:17582687; 2 more
- Dut: (TS28, RNA in situ) PMID:16602821
- Plcd4: (TS22, RNA in situ) PMID:14681479
- Eef1e1: (TS28, RNA in situ) PMID:16602821
- Neurod6: (TS27, RNA in situ) PMID:15618518; (TS22, RNA in situ) PMID:17953485; 1 more
- Bdh1: (TS22, RNA in situ) PMID:14681479
- Adar: (TS22, RNA in situ) PMID:14681479; (TS28, knock-in reporter) PMID:24194600; 2 more
- Rexo1: (TS28, RNA in situ) PMID:16602821
- Onecut1: (TS21, RNA in situ) PMID:15618518
- Dguok: (TS28, RNA in situ) PMID:16602821
- Eef1a2: (TS28, RNA in situ) PMID:16602821
- Il33: (TS28, immunohistochemistry) PMID:24076135
- Cacng4: (TS28, knock-in reporter)
- Hip1r: (TS21, RNA in situ) PMID:24712472; (TS23, RNA in situ) PMID:24712472; 2 more
- Cs (citrate synthase): (TS22, RNA in situ) PMID:14681479
- Dusp22: (TS22, RNA in situ) PMID:14681479
- Chrd: (TS28, RNA in situ) PMID:16602821; (TS22, RNA in situ) PMID:14681479
- Avpr1a: (TS28, RNA in situ) PMID:16602821
- Tom1: (TS28, RNA in situ) PMID:10329004
- Yars1: (TS22, RNA in situ) PMID:14681479
- Ppp1r9b: (TS28, knock-in reporter) PMID:24194600; (TS28, RNA in situ) PMID:16602821
- Cygb: (TS24, RNA in situ) PMID:16899760
- Nkd2: (TS28, RNA in situ) PMID:16602821
- Diaph1: (TS28, RNA in situ) PMID:24781755; (TS27, RNA in situ) PMID:24781755
- Cyp17a1: (TS28, immunohistochemistry) PMID:7588260; (TS27, immunohistochemistry) PMID:7588260
- Tsc1: (TS28, RNA in situ) PMID:16602821
- Ap4e1: (TS28, knock-in reporter) PMID:24194600
- Pkp4: (TS28, knock-in reporter) PMID:24194600
- Pms1: (TS21, RNA in situ) PMID:15618518
- Skp1: (TS27, RNA in situ) PMID:15618518
- Mrps18c: (TS28, knock-in reporter) PMID:24194600
- A330076H08Rik: (TS28, RNA in situ) PMID:16602821
- Dpf1: (TS21, RNA in situ) PMID:15618518; (TS28, RNA in situ) PMID:16602821; 2 more
- Fgfrl1: (TS28, RNA in situ) PMID:16602821
- Mmp17: (TS28, knock-in reporter)
- Pigs: (TS22, RNA in situ) PMID:14681479
- Cdk11b: (TS22, RNA in situ) PMID:14681479
- Dmap1: (TS28, knock-in reporter) PMID:24194600
- Pcx: (TS22, RNA in situ) PMID:14681479
- Eif2b1: (TS28, RNA in situ) PMID:16602821
- Ptf1a: (TS28, RNA in situ) PMID:16602821
- Dnajb3: (TS28, knock-in reporter) PMID:24194600
- Tm4sf20: (TS28, RNA in situ) PMID:16602821
- Pecam1 (platelet/endothelial cell adhesion molecule 1): (TS28, RNA in situ) PMID:16602821
- Mllt1: (TS24, RNA in situ) PMID:19000783; (TS26, RNA in situ) PMID:19000783
- Acsbg1 (acyl-CoA synthetase bubblegum family member 1): (TS22, RNA in situ) PMID:14681479; (TS28, RNA in situ) PMID:16602821
- Tiprl: (TS28, knock-in reporter) PMID:24194600
- Crnkl1: (TS27, RNA in situ) PMID:16033648
- Als2 (alsin Rho guanine nucleotide exchange factor): (TS28, RNA in situ) PMID:16602821; (TS28, western) PMID:15686953
- Hmgcs1: (TS22, RNA in situ) PMID:14681479
- Btg4: (TS28, RNA in situ) PMID:16602821
- Foxb2: (TS22, RNA in situ) PMID:14681479
- Bok: (TS28, RNA in situ) PMID:16602821
- Mxd3: (TS21, RNA in situ) PMID:15618518
- Pdha1: (TS22, RNA in situ) PMID:14681479
- Acad11: (TS28, RNA in situ) PMID:16602821
- Epha4 (Eph receptor A4): (TS28, RNA in situ) PMID:7609620; (TS28, RNA in situ) PMID:16602821; 14 more
- D630045J12Rik: (TS28, RNA in situ) PMID:16602821
- Gad2: (TS20, RNA in situ) PMID:10931484; (TS22, RNA in situ) PMID:14681479; 1 more
- Gfra1: (TS26, RNA in situ) PMID:28558017
- Atp5po: (TS28, knock-in reporter) PMID:24194600
- Kcnip2: (TS28, RT-PCR) PMID:16112838
- Herc3: (TS28, RNA in situ) PMID:16602821
- Cnih1: (TS22, RNA in situ) PMID:14681479
- Dscaml1: (TS28, RNA in situ) PMID:11453658; (TS20, RNA in situ) PMID:12051741
- Vegfb: (TS28, RNA in situ) PMID:16602821
- Spr: (TS22, RNA in situ) PMID:14681479
- Aup1: (TS28, RNA in situ) PMID:16602821
- Hdac6: (TS28, RNA in situ) PMID:16602821
- Ackr2: (TS28, RNA in situ) PMID:16602821
- Kcnab3 (potassium voltage-gated channel, shaker-related subfamily, beta member 3): (TS28, RNA in situ) PMID:16602821
- Ghrh: (TS22, RNA in situ) PMID:14681479
- Esx1: (TS21, RNA in situ) PMID:15618518; (TS27, RNA in situ) PMID:15618518
- Osbpl1a: (TS28, RNA in situ) PMID:16602821
- C130023C23Rik: (TS28, RNA in situ) PMID:16602821
- Kcnt2: (TS28, immunohistochemistry) PMID:21862448
- Zfp536: (TS27, RNA in situ) PMID:15618518; (TS28, knock-in reporter) PMID:24194600
- Cdh4: (TS22, RNA in situ) PMID:9367432; (TS22, RNA in situ) PMID:14681479; 6 more
- Ak3 (adenylate kinase 3): (TS22, RNA in situ) PMID:14681479
- Fmn2: (TS28, RNA in situ) PMID:10781961; (TS27, RNA in situ) PMID:10781961
- Nxt1: (TS27, RNA in situ) PMID:16033648
- Rnf19a: (TS27, RNA in situ) PMID:15618518
- Atrnl1: (TS28, RNA in situ) PMID:14531729
- Dbx2: (TS21, RNA in situ) PMID:8798145; (TS23, RNA in situ) PMID:8798145
- Mir7b: (TS28, RT-PCR) PMID:30578296
- Qars1: (TS22, RNA in situ) PMID:14681479
- Elk4: (TS28, RNA in situ) PMID:16602821
- Spag9: (TS28, RNA in situ) PMID:16602821
- Rbfox1: (TS21, RNA in situ) PMID:21346316; (TS28, RNA in situ) PMID:21346316; 2 more
- Kmt2e: (TS22, RNA in situ) PMID:14681479
- Elovl6: (TS22, RNA in situ) PMID:14681479
- Ephb6 (Eph receptor B6): (TS22, RNA in situ) PMID:14681479; (TS26, RNA in situ) PMID:28558017; 1 more
- Dlx6: (TS28, RNA in situ) PMID:16602821; (TS22, RNA in situ) PMID:14681479; 2 more
- 4930563E22Rik: (TS28, knock-in reporter) PMID:24194600
- Cyp27a1: (TS28, RNA in situ) PMID:16602821
- Dlg1: (TS28, RNA in situ) PMID:16602821
- Galnt13: (TS22, RNA in situ) PMID:14681479
- Dhx30: (TS27, RNA in situ) PMID:16033648; (TS28, knock-in reporter) PMID:24194600
- Snrpa: (TS27, RNA in situ) PMID:16033648
- Naxe: (TS28, RNA in situ) PMID:16602821
- Prkar2b: (TS28, RNA in situ) PMID:16602821
- Farsb: (TS22, RNA in situ) PMID:14681479
- Mbd4: (TS28, RNA in situ) PMID:16602821
- Runx3: (TS21, RNA in situ) PMID:15618518
- Apoc2: (TS28, RNA in situ) PMID:16602821
- Grm4: (TS28, RNA in situ) PMID:16602821
- Dmtn: (TS28, RNA in situ) PMID:16602821
- Prmt2: (TS22, RNA in situ) PMID:14681479; (TS27, RNA in situ) PMID:16033648
- Aifm2: (TS28, RNA in situ) PMID:16602821
- Gsn (gelsolin): (TS28, RNA in situ) PMID:16602821
- Rdx: (TS28, knock-in reporter) PMID:24194600
- Rxra: (TS21, RNA in situ) PMID:15618518; (TS27, RNA in situ) PMID:15618518
- Carns1 (carnosine synthase 1): (TS22, RNA in situ) PMID:14681479
- Cdnf: (TS27, immunohistochemistry) PMID:17611540; (TS28, RT-PCR) PMID:17611540; 3 more
- Zdhhc8: (TS28, RT-PCR) PMID:14614146
- Ing2: (TS28, knock-in reporter) PMID:24194600
- Cdh15: (TS28, RNA in situ) PMID:16602821
- Ptgis: (TS22, RNA in situ) PMID:14681479
- Adcyap1r1: (TS28, RT-PCR) PMID:8892388
- Syn2: (TS28, RNA in situ) PMID:16602821
- Ppfibp1: (TS28, RNA in situ) PMID:16602821
- Camta2 (calmodulin binding transcription activator 2): (TS23, RNA in situ) PMID:21267068
- Akt2: (TS28, RNA in situ) PMID:16602821; (TS28, RNA in situ) PMID:9620559
- Maoa: (TS28, RNA in situ) PMID:16602821; (TS22, RNA in situ) PMID:14681479
- Hddc3: (TS28, RNA in situ) PMID:16602821
- Cd200r1: (TS28, RNA in situ) PMID:16602821
- Dok1: (TS28, RNA in situ) PMID:16602821
- Minpp1: (TS22, RNA in situ) PMID:14681479
- Cdkn1a: (TS22, RNA in situ) PMID:14681479; (TS28, RNA in situ) PMID:16602821
- Ifit1: (TS22, RNA in situ) PMID:14681479
- Vezt: (TS28, knock-in reporter) PMID:24194600
- Dus2: (TS27, RNA in situ) PMID:16033648
- Foxc2: (TS28, RNA in situ) PMID:16602821
- S1pr3: (TS28, RNA in situ) PMID:16602821
- Arl6ip1: (TS28, RNA in situ) PMID:16602821
- H2-Aa (histocompatibility 2, class II antigen A, alpha): (TS28, RNA in situ) PMID:16602821
- Cd38: (TS22, RNA in situ) PMID:14681479
- Polr1b: (TS27, RNA in situ) PMID:16033648
- Arg1: (TS28, RNA in situ) PMID:16602821
- Ptgs2os2: (TS28, knock-in reporter) PMID:26034286
- Ndfip2: (TS28, RNA in situ) PMID:16602821
- Glra2: (TS20, RNA in situ) PMID:28219675
- B3galt2: (TS28, knock-in reporter)
- Baz2b (bromodomain adjacent to zinc finger domain, 2B): (TS27, RNA in situ) PMID:15618518; (TS21, RNA in situ) PMID:15618518
- Sfxn5: (TS28, knock-in reporter) PMID:24194600
- Ly6h: (TS28, RNA in situ) PMID:16602821
- Slc4a3: (TS23, RNA in situ) PMID:21267068; (TS22, RNA in situ) PMID:14681479
- Sorbs1: (TS28, RNA in situ) PMID:16602821
- Sp3 (trans-acting transcription factor 3): (TS21, RNA in situ) PMID:15618518
- Tph2: (TS28, RNA in situ) PMID:16602821
- Cdh13: (TS22, RNA in situ) PMID:14681479; (TS22, RNA in situ) PMID:17953485; 1 more
- Rnd3: (TS28, RNA in situ) PMID:16602821
- Alg11: (TS28, knock-in reporter) PMID:24194600
- Spen: (TS27, RNA in situ) PMID:16033648
- Gstm2: (TS28, RNA in situ) PMID:16602821; (TS22, RNA in situ) PMID:14681479
- Tead2: (TS27, RNA in situ) PMID:15618518; (TS21, RNA in situ) PMID:15618518
- Hoxa7: (TS27, RNA in situ) PMID:15618518
- Abcc5: (TS22, RNA in situ) PMID:14681479
- Igfbp2: (TS28, RNA in situ) PMID:16602821
- Pitpnm1: (TS28, RNA in situ) PMID:12562526; (TS28, RNA in situ) PMID:16602821
- Rai1: (TS28, RNA in situ) PMID:16602821
- Idi1: (TS22, RNA in situ) PMID:14681479
- Cxcl5: (TS28, RNA in situ) PMID:16602821
- Nfe2l1: (TS27, RNA in situ) PMID:15618518
- Camk2b (calcium/calmodulin-dependent protein kinase II, beta): (TS28, RNA in situ) PMID:16602821
- Ppp1cc (protein phosphatase 1 catalytic subunit gamma): (TS28, RNA in situ) PMID:16602821
- Trim59: (TS21, RNA in situ) PMID:15618518
- Ptges: (TS22, RNA in situ) PMID:14681479
- Efna1: (TS28, RNA in situ) PMID:16602821; (TS22, RNA in situ) PMID:14681479
- Dgcr2: (TS28, RNA in situ) PMID:16602821; (TS28, RT-PCR) PMID:14614146
- Rnf34: (TS21, RNA in situ) PMID:15618518
- Fat3: (TS27, RNA in situ) PMID:17131403; (TS27, immunohistochemistry) PMID:17131403; 3 more
- Scrt1 (scratch family zinc finger 1): (TS28, RNA in situ) PMID:16602821; (TS27, RNA in situ) PMID:16773660
- Thoc2l: (TS28, RNA in situ) PMID:16602821
- Slc27a3: (TS22, RNA in situ) PMID:14681479
- Ca15: (TS22, RNA in situ) PMID:14681479
- Bmpr2 (bone morphogenetic protein receptor type 2): (TS28, RNA in situ) PMID:16602821
- Phactr1: (TS28, RNA in situ) PMID:22766235
- Rpl5: (TS27, RNA in situ) PMID:16033648
- Csnk1a1: (TS23, RNA in situ) PMID:21267068
- Etv1: (TS27, RNA in situ) PMID:15618518; (TS21, RNA in situ) PMID:15618518; 1 more
- Srsf2: (TS27, RNA in situ) PMID:16033648
- Per2: (TS22, RNA in situ) PMID:14681479; (TS28, RNA in situ) PMID:16602821; 1 more
- Pafah1b2: (TS21, RNA in situ) PMID:20725507; (TS25, RNA in situ) PMID:22522921; 2 more
- Pgm2l1: (TS22, RNA in situ) PMID:14681479
- Acvr1: (TS28, RNA in situ) PMID:16602821; (TS20, RNA in situ) PMID:7577669
- Gpr142: (TS26, RNA in situ) PMID:16378626
- Ranbp3 (RAN binding protein 3): (TS27, RNA in situ) PMID:16033648
- D16Ertd472e: (TS22, RNA in situ) PMID:14681479
- Bahcc1: (TS28, RNA in situ) PMID:16602821
- Spdef (SAM pointed domain containing ets transcription factor): (TS22, RNA in situ) PMID:14681479
- B3galnt1: (TS22, RNA in situ) PMID:14681479
- Wif1: (TS20, RNA in situ) PMID:18586116; (TS22, RNA in situ) PMID:14681479; 3 more
- Syngr3: (TS28, RNA in situ) PMID:16602821
- Ctnna2: (TS22, RNA in situ) PMID:14681479
- Grik1: (TS22, RNA in situ) PMID:14681479
- Zfp961: (TS28, RNA in situ) PMID:16602821; (TS28, knock-in reporter) PMID:24194600
- Slc22a13: (TS23, RNA in situ) PMID:21267068; (TS22, RNA in situ) PMID:14681479
- Crip2: (TS21, RNA in situ) PMID:15618518
- Ogdh: (TS22, RNA in situ) PMID:14681479; (TS28, RNA in situ) PMID:16901643
- Ccl5: (TS28, RNA in situ) PMID:16602821
- Akt3: (TS28, RNA in situ) PMID:16602821
- Atg12: (TS28, RNA in situ) PMID:16602821
- Scaf8: (TS27, RNA in situ) PMID:16033648
- Snai1: (TS27, RNA in situ) PMID:15618518
- Elof1: (TS28, knock-in reporter) PMID:24194600
- Elovl2: (TS22, RNA in situ) PMID:14681479
- Sik1: (TS22, RNA in situ) PMID:14681479
- Chrm4: (TS22, RNA in situ) PMID:14681479; (TS28, knock-in reporter) PMID:24194600; 1 more
- Trpv1: (TS28, RNA in situ) PMID:16602821
- Trib2: (TS28, RNA in situ) PMID:16602821
- Sgo2a: (TS22, RNA in situ) PMID:14681479
- Acox1: (TS22, RNA in situ) PMID:14681479
- Idh1: (TS22, RNA in situ) PMID:14681479
- Sorl1: (TS26, RNA in situ) PMID:9510025
- Rufy3: (TS28, RNA in situ) PMID:16602821
- Inpp5j: (TS22, RNA in situ) PMID:14681479
- Rptor: (TS28, RNA in situ) PMID:16602821
- Capg: (TS28, RNA in situ) PMID:16602821
- Haus6: (TS22, RNA in situ) PMID:14681479
- Htr4: (TS28, RNA in situ) PMID:16602821
- Kifc1: (TS22, RNA in situ) PMID:14681479
- Or1e21: (TS28, RNA in situ) PMID:16602821
- Pou3f1: (TS21, RNA in situ) PMID:15618518; (TS22, RNA in situ) PMID:14681479
- Flt1: (TS24, immunohistochemistry) PMID:41015105; (TS28, RNA in situ) PMID:16602821
- Cdkn2d: (TS28, RNA in situ) PMID:16602821
- Prom2: (TS28, knock-in reporter) PMID:24194600
- Sstr4 (somatostatin receptor 4): (TS28, RNA in situ) PMID:16602821
- Pdgfra: (TS22, RNA in situ) PMID:14681479; (TS28, RT-PCR) PMID:30654933
- Trappc10: (TS22, RNA in situ) PMID:14681479
- H2-Q4: (TS28, RT-PCR) PMID:18416856
- Dnmt1: (TS28, RNA in situ) PMID:16602821
- Apc: (TS23, RNA in situ) PMID:21267068; (TS28, RNA in situ) PMID:16602821
- Gpd2: (TS22, RNA in situ) PMID:14681479
- Pou2af1: (TS21, RNA in situ) PMID:15618518
- Hoxc5: (TS28, RNA in situ) PMID:16602821
- Pgrmc1: (TS22, RNA in situ) PMID:14681479
- Guk1: (TS22, RNA in situ) PMID:14681479
- Adam23: (TS28, RT-PCR) PMID:24589776
- Sppl3: (TS28, RNA in situ) PMID:16602821
- Amer3: (TS22, RNA in situ) PMID:20503382
- Slc29a4: (TS28, immunohistochemistry) PMID:17408864; (TS28, RT-PCR) PMID:17408864
- Sh3rf1: (TS21, RNA in situ) PMID:15618518
- Nae1: (TS28, RNA in situ) PMID:16602821
- Rrp8: (TS28, knock-in reporter) PMID:24194600; (TS28, RNA in situ) PMID:16602821
- Dusp11: (TS28, RNA in situ) PMID:16602821
- Usp14: (TS28, RNA in situ) PMID:16602821
- Nono: (TS27, RNA in situ) PMID:16033648
- Creb3: (TS27, RNA in situ) PMID:15618518
- Slc16a3: (TS28, RNA in situ) PMID:16602821
- Sfrp1: (TS28, RNA in situ) PMID:16602821
- Trip13: (TS28, knock-in reporter) PMID:24194600; (TS22, RNA in situ) PMID:14681479
- Zbtb18: (TS28, RNA in situ) PMID:16602821; (TS22, RNA in situ) PMID:14681479; 2 more
- Phc1: (TS21, RNA in situ) PMID:15618518; (TS21, RNA in situ) PMID:10653359; 1 more
- Syt5: (TS22, RNA in situ) PMID:14681479
- C130057M05Rik: (TS28, RNA in situ) PMID:16602821
- Fezf2: (TS20, RNA in situ) PMID:15188439; (TS28, RNA in situ) PMID:16602821; 4 more
- Atp11a (ATPase, class VI, type 11A): (TS28, RNA in situ) PMID:16602821
- Btbd3: (TS23, RNA in situ) PMID:21267068
- Cldn13: (TS28, knock-in reporter) PMID:24194600
- Rbm22: (TS28, knock-in reporter) PMID:24194600; (TS27, RNA in situ) PMID:16033648
- Tenm4: (TS26, RNA in situ) PMID:16919471; (TS23, RNA in situ) PMID:16919471; 3 more
- Mxd1 (MAX dimerization protein 1): (TS22, RNA in situ) PMID:14681479
- Pskh1 (protein serine kinase H1): (TS28, knock-in reporter) PMID:24194600
- Klf3: (TS21, RNA in situ) PMID:15618518
- Rgs2 (regulator of G-protein signaling 2): (TS28, knock-in reporter)
- Usp8 (ubiquitin specific peptidase 8): (TS24, immunohistochemistry) PMID:20633544; (TS22, immunohistochemistry) PMID:20633544; 1 more
- Smarca5: (TS22, RNA in situ) PMID:14681479
- Sfswap: (TS28, RNA in situ) PMID:16602821
- Dact1: (TS28, knock-in reporter) PMID:24681206; (TS23, RNA in situ) PMID:21267068
- Prrx2: (TS22, RNA in situ) PMID:14681479
- Fads2: (TS22, RNA in situ) PMID:14681479
- Adcy8: (TS23, RNA in situ) PMID:17229090; (TS23, RNA in situ) PMID:15844169; 4 more
- Phactr3: (TS28, northern) PMID:16974080
- Rint1: (TS28, knock-in reporter) PMID:24194600
- Glycam1: (TS28, RNA in situ) PMID:16602821
- Tdrkh: (TS27, RNA in situ) PMID:16033648
- Hs3st1: (TS22, RNA in situ) PMID:14681479
- Polr3h: (TS22, RNA in situ) PMID:14681479
- Rtl1: (TS27, immunohistochemistry) PMID:33484574; (TS20, immunohistochemistry) PMID:33484574
- Cpne5: (TS21, immunohistochemistry) PMID:18614158; (TS20, immunohistochemistry) PMID:18614158; 1 more
- Alyref2: (TS27, RNA in situ) PMID:16033648
- Mtmr7: (TS22, RNA in situ) PMID:14681479; (TS28, RNA in situ) PMID:16602821
- Atg3: (TS28, RNA in situ) PMID:16602821
- Nos1: (TS23, immunohistochemistry) PMID:22262671; (TS28, RNA in situ) PMID:16602821; 3 more
- Slc8a3 (solute carrier family 8 (sodium/calcium exchanger), member 3): (TS23, RNA in situ) PMID:21267068; (TS28, knock-in reporter) PMID:24194600
- Prkag2: (TS22, RNA in situ) PMID:14681479
- Rps25: (TS28, RNA in situ) PMID:16602821
- Rapsn: (TS28, RNA in situ) PMID:16602821
- Frat2: (TS23, RNA in situ) PMID:21267068; (TS22, RNA in situ) PMID:14681479
- St8sia2: (TS24, RNA in situ) PMID:9231707; (TS27, RNA in situ) PMID:9231707; 3 more
- Nkx6-1: (TS21, RNA in situ) PMID:15618518; (TS27, RNA in situ) PMID:15618518
- Pde1c: (TS28, RNA in situ) PMID:16602821; (TS22, RNA in situ) PMID:17953485; 1 more
- Zfp945: (TS28, RNA in situ) PMID:16602821
- Casr (calcium-sensing receptor): (TS28, RNA in situ) PMID:16602821
- Stau1: (TS27, RNA in situ) PMID:16033648; (TS28, RNA in situ) PMID:16602821
- Trim35: (TS21, RNA in situ) PMID:15618518
- Zfp322a: (TS28, RNA in situ) PMID:16602821
- Meis2: (TS27, RNA in situ) PMID:15618518; (TS21, RNA in situ) PMID:15618518; 1 more
- Echs1: (TS22, RNA in situ) PMID:14681479
- 4930507D05Rik: (TS28, RNA in situ) PMID:16602821
- Dock10: (TS28, RNA in situ) PMID:16602821
- Grin2c: (TS28, RNA in situ) PMID:16602821
- Chic1: (TS28, RNA in situ) PMID:16602821
- Oosp2 (oocyte secreted protein 2): (TS28, RNA in situ) PMID:16602821
- Melk: (TS22, RNA in situ) PMID:14681479
- Wars1: (TS22, RNA in situ) PMID:14681479; (TS28, RNA in situ) PMID:16602821
- Pycr2: (TS22, RNA in situ) PMID:14681479
- Tex2: (TS28, knock-in reporter) PMID:24194600
- Trim25 (tripartite motif-containing 25): (TS22, RNA in situ) PMID:14681479
- Fgfr1: (TS22, RNA in situ) PMID:14681479; (TS28, RNA in situ) PMID:16602821
- Bbs4: (TS28, knock-in reporter) PMID:24194600; (TS28, RNA in situ) PMID:16602821
- Sema3b: (TS28, RNA in situ) PMID:16602821
- Pofut2: (TS22, RNA in situ) PMID:14681479
- Sv2c: (TS22, RNA in situ) PMID:14681479
- Xpo4: (TS28, RNA in situ) PMID:16602821
- Gpx8: (TS22, RNA in situ) PMID:14681479
- Ube2m: (TS28, knock-in reporter) PMID:24194600
- Ppp3ca: (TS23, RNA in situ) PMID:21267068
- Cxxc4: (TS23, RNA in situ) PMID:21267068
- Hnrnph2: (TS27, RNA in situ) PMID:16033648
- Arnt2: (TS21, RNA in situ) PMID:12502753; (TS21, RNA in situ) PMID:15618518; 4 more
- Septin5 (septin 5): (TS28, immunohistochemistry) PMID:14614146; (TS22, RNA in situ) PMID:14681479; 1 more
- Rfx4: (TS27, RNA in situ) PMID:15618518; (TS21, RNA in situ) PMID:15618518
- Barhl1: (TS21, RNA in situ) PMID:15618518; (TS27, RNA in situ) PMID:15618518
- Snx3: (TS28, knock-in reporter) PMID:24194600
- Tor1b: (TS23, western) PMID:16458269; (TS28, western) PMID:16458269; 2 more
- Phip: (TS28, RNA in situ) PMID:16602821; (TS21, RNA in situ) PMID:15618518
- Hlf (HLF transcription factor, PAR bZIP family): (TS22, RNA in situ) PMID:14681479
- Rcor2: (TS28, RNA in situ) PMID:16602821
- Rnf11: (TS22, RNA in situ) PMID:14681479; (TS21, RNA in situ) PMID:15618518
- Col3a1 (collagen, type III, alpha 1): (TS28, RNA in situ) PMID:16602821
- Wfdc2: (TS28, RNA in situ) PMID:16602821
- Mirlet7d: (TS21, RNA in situ) PMID:31653921; (TS24, RNA in situ) PMID:31653921; 1 more
- Noct: (TS28, RNA in situ) PMID:16602821
- Zfp740 (zinc finger protein 740): (TS21, RNA in situ) PMID:15618518
- Zic3: (TS21, RNA in situ) PMID:15618518
- Fblim1: (TS21, RNA in situ) PMID:15618518
- Ints10: (TS28, knock-in reporter) PMID:24194600
- Trim21 (tripartite motif-containing 21): (TS28, RNA in situ) PMID:16602821
- Atmin: (TS28, RNA in situ) PMID:16602821
- Col6a1: (TS22, RNA in situ) PMID:14681479
- Tnk2 (tyrosine kinase, non-receptor, 2): (TS22, RNA in situ) PMID:16750431; (TS24, RNA in situ) PMID:16750431; 6 more
- Shisa7 (shisa family member 7): (TS28, RNA in situ) PMID:26623514
- Dlk1: (TS22, RNA in situ) PMID:19515692; (TS22, RNA in situ) PMID:14681479; 1 more
- Chst2: (TS23, RNA in situ) PMID:21192082; (TS22, RNA in situ) PMID:14681479
- Plod1: (TS22, RNA in situ) PMID:14681479
- Kif18a: (TS28, RNA in situ) PMID:16602821
- Ilk: (TS28, knock-in reporter) PMID:24194600
- Nxf1 (nuclear RNA export factor 1): (TS27, RNA in situ) PMID:16033648
- Setd5: (TS22, RNA in situ) PMID:14681479
- Slitrk3: (TS25, RNA in situ) PMID:14550773
- Nup37: (TS28, knock-in reporter) PMID:24194600
- Chn2 (chimerin 2): (TS28, RNA in situ) PMID:16602821
- Srpk1: (TS22, RNA in situ) PMID:14681479
- Hgf: (TS28, RNA in situ) PMID:16602821
- 4921533I20Rik: (TS27, RNA in situ) PMID:16033648
- Matn4: (TS28, immunohistochemistry) PMID:11279097
- Glrx3: (TS28, knock-in reporter) PMID:24194600
- Krtap3-3: (TS28, RNA in situ) PMID:16602821
- Celf2: (TS28, RNA in situ) PMID:16602821; (TS27, RNA in situ) PMID:16033648
- Tceanc2: (TS28, RNA in situ) PMID:16602821
- G3bp1: (TS22, RNA in situ) PMID:14681479
- Bbs1: (TS28, RNA in situ) PMID:16602821
- Ptma: (TS28, RNA in situ) PMID:16602821; (TS24, RNA in situ) PMID:8866647; 1 more
- Cirbp: (TS27, RNA in situ) PMID:16033648
- Zmynd15: (TS28, RNA in situ) PMID:16602821
- Dnase1l2: (TS28, knock-in reporter) PMID:24194600
- mt-Nd5: (TS28, RNA in situ) PMID:16602821
- Agt: (TS28, RNA in situ) PMID:16602821
- Lrp5: (TS22, RNA in situ) PMID:17953485; (TS22, RNA in situ) PMID:14681479
- Sfrp2: (TS22, RNA in situ) PMID:9853965; (TS22, RNA in situ) PMID:14681479; 2 more
- Atp6v0c: (TS22, RNA in situ) PMID:14681479; (TS28, RNA in situ) PMID:16602821
- Tle4: (TS23, RNA in situ) PMID:21267068
- Rab5b: (TS28, RNA in situ) PMID:16602821
- Ciz1: (TS27, RT-PCR) PMID:27163549; (TS28, RT-PCR) PMID:27163549; 1 more
- Pacsin1 (protein kinase C and casein kinase substrate in neurons 1): (TS28, RNA in situ) PMID:16602821
- Scrn1: (TS28, RNA in situ) PMID:16602821
- Dbn1: (TS28, knock-in reporter) PMID:24194600
- Ralgapb (Ral GTPase activating protein, beta subunit (non-catalytic)): (TS28, RNA in situ) PMID:16602821
- Frs3: (TS26, RNA in situ) PMID:15094036
- Chrnb3: (TS28, RNA in situ) PMID:16602821
- Ndel1: (TS22, RNA in situ) PMID:14681479; (TS28, immunohistochemistry) PMID:11163260
- Dusp8: (TS28, RNA in situ) PMID:16602821
- Itga4: (TS22, RNA in situ) PMID:14681479
- Psd2: (TS28, RNA in situ) PMID:16707115
- Clmp: (TS28, RNA in situ) PMID:33408624; (TS26, RNA in situ) PMID:33408624; 1 more
- Slit2: (TS22, RNA in situ) PMID:14681479
- Sfn: (TS22, RNA in situ) PMID:14681479
- Zcchc12: (TS27, RNA in situ) PMID:16033648; (TS22, RNA in situ) PMID:18160706; 1 more
- Birc5: (TS22, RNA in situ) PMID:14681479
- Sub1: (TS27, RNA in situ) PMID:16033648
- Abr: (TS28, RNA in situ) PMID:16602821
- Braf: (TS26, RNA in situ) PMID:28973166
- Traf4: (TS22, RNA in situ) PMID:14681479
- Lpar3: (TS28, RNA in situ) PMID:16602821
- Ttr: (TS28, RNA in situ) PMID:16602821
- B3gat2: (TS22, RNA in situ) PMID:14681479
- Bmp2: (TS28, RNA in situ) PMID:16602821
- Mrpl49: (TS28, RNA in situ) PMID:16602821
- Agtpbp1 (ATP/GTP binding protein 1): (TS28, RNA in situ) PMID:16602821
- Fyn: (TS22, RNA in situ) PMID:14681479; (TS28, RNA in situ) PMID:9655502
- Akap6: (TS28, RNA in situ) PMID:16602821
- Nudc (nudC nuclear distribution protein): (TS22, RNA in situ) PMID:14681479
- Mettl22: (TS28, RNA in situ) PMID:16602821; (TS28, knock-in reporter) PMID:24194600
- Zbtb43: (TS28, knock-in reporter) PMID:24194600
- Asb5 (ankyrin repeat and SOCs box-containing 5): (TS28, RNA in situ) PMID:16602821
- Gpr50: (TS26, RT-PCR) PMID:22860215; (TS28, RT-PCR) PMID:22860215
- Amigo1: (TS28, RNA in situ) PMID:16602821; (TS28, knock-in reporter) PMID:24194600
- Pmel: (TS22, RNA in situ) PMID:14681479
- Arf3 (ARF GTPase 3): (TS28, western) PMID:38227057; (TS22, RNA in situ) PMID:14681479
- Slc9a6: (TS23, RNA in situ) PMID:21267068; (TS28, knock-in reporter)
- Abracl: (TS22, RNA in situ) PMID:14681479
- Gpx6: (TS22, RNA in situ) PMID:14681479
- Lats2: (TS28, knock-in reporter)
- Cep120: (TS28, RNA in situ) PMID:16602821
- Arhgap5: (TS28, RNA in situ) PMID:16602821; (TS22, RNA in situ) PMID:14681479; 1 more
- Ccl2: (TS28, RNA in situ) PMID:16602821
- Per1: (TS21, RNA in situ) PMID:15618518; (TS28, RNA in situ) PMID:16602821
- Mrpl51: (TS28, knock-in reporter) PMID:24194600
- Tomm6: (TS21, RNA in situ) PMID:15618518
- Otp: (TS27, RNA in situ) PMID:15618518; (TS21, RNA in situ) PMID:15618518; 1 more
- Nr4a2: (TS22, RNA in situ) PMID:14681479; (TS22, RNA in situ) PMID:19515692; 3 more
- Gcat: (TS22, RNA in situ) PMID:14681479
- Dhx9: (TS27, RNA in situ) PMID:16033648
- Spast: (TS22, RNA in situ) PMID:14681479
- Zscan22: (TS28, RNA in situ) PMID:16602821
- Hgsnat: (TS28, RNA in situ) PMID:16602821
- Pabpc4: (TS27, RNA in situ) PMID:16033648
- Zfp788: (TS22, RNA in situ) PMID:14681479
- C1ql3: (TS28, RT-PCR) PMID:20525073
- Smc4 (structural maintenance of chromosomes 4): (TS22, RNA in situ) PMID:14681479
- Dclk2: (TS22, RNA in situ) PMID:14681479; (TS22, RNA in situ) PMID:18075264
- Prpf18: (TS27, RNA in situ) PMID:16033648
- Ndst3: (TS28, RNA in situ) PMID:16602821
- Cryab: (TS28, RNA in situ) PMID:16602821
- Tspan18: (TS28, knock-in reporter) PMID:24194600
- Xpo1: (TS22, RNA in situ) PMID:14681479
- Hspa12b: (TS28, RNA in situ) PMID:16602821
- Mad2l1: (TS21, RNA in situ) PMID:15618518
- Syt2: (TS22, RNA in situ) PMID:14681479
- Tppp: (TS28, knock-in reporter) PMID:24194600
- Rab27b: (TS28, knock-in reporter) PMID:24194600
- Sema6c: (TS28, knock-in reporter); (TS28, western) PMID:17029982
- Ptpru (protein tyrosine phosphatase receptor type U): (TS26, RNA in situ) PMID:28558017; (TS22, RNA in situ) PMID:14681479; 1 more
- Dclre1b: (TS27, RNA in situ) PMID:16033648
- Megf9: (TS28, RT-PCR) PMID:16981854
- Grm5: (TS28, RNA in situ) PMID:16602821
- Arid1b: (TS22, RNA in situ) PMID:14681479
- Pts: (TS28, RNA in situ) PMID:16602821
- Inhba: (TS26, RNA in situ) PMID:28558017
- Atf5: (TS21, RNA in situ) PMID:15618518
- Atp1a2: (TS22, RNA in situ) PMID:14681479; (TS28, RNA in situ) PMID:16602821
- Nfil3 (nuclear factor, interleukin 3, regulated): (TS28, RNA in situ) PMID:16602821
- Tpbg: (TS23, RNA in situ) PMID:21267068
- Ap2m1 (adaptor-related protein complex 2, mu 1 subunit): (TS22, RNA in situ) PMID:14681479

Structure: thalamus
Identifier: EMAPA:17540
Parent terms: part of diencephalon
Child terms with annotated genes: thalamus mantle layer (298); thalamus marginal layer (3); thalamus ventricular layer (229); interthalamic adhesion (1); dorsal thalamus (273); thalamic nucleus (237); thalamus vascular element (1); thalamus subventricular zone (2)
